# CYP4F3

Organism: Homo sapiens
Source: Harmonizome dataset Pathway Commons Protein-Protein Interactions
Set type: interacting protein
Association: protein-protein associations from low-throughput or high-throughput protein-protein interaction data
Measurement: association by data aggregation

cytochrome P450, family 4, subfamily F, polypeptide 3. This gene, CYP4F3, encodes a member of the cytochrome P450 superfamily of enzymes. The cytochrome P450 proteins are monooxygenases which catalyze many reactions involved in drug metabolism and synthesis of cholesterol, steroids and other lipids. This protein localizes to the endoplasmic reticulum. The enzyme starts the process of inactivating and degrading leukotriene B4, a potent mediator of inflammation. This gene is part of a cluster of cytochrome P450 genes on chromosome 19. Another member of this family, CYP4F8, is approximately 18 kb away. Three transcript variants encoding two different isoforms have been found for this gene. [provided by RefSeq, Nov 2010] (NCBI Entrez Gene Database, 4051)

Genes (2):
HNF4A, UBC

Link: http://www.ncbi.nlm.nih.gov/gene/4051
